microRNA set: lens placode formation involved in camera-type eye formation (GO:0046619)
Species: Mus musculus
Database: miEAA, GO Annotations indirect mature

microRNAs (3):
- mmu-miR-181a-5p
- mmu-miR-124-3p
- mmu-miR-324-3p
